Organism: Homo sapiens
Source: Harmonizome dataset GAD Gene-Disease Associations
Set type: disease
Association: gene-disease associations curated from genetic association studies
Measurement: genetic association by data aggregation from genome-wide association and other genetic association studies

Genes (1):
IL33R

Gene list: rhinosinusitis
An upper respiratory tract disease which involves inflammation of the mucous membranes of the nose, throat, eyes, and eustachian tubes with watery then purulent discharge. This is an acute contagious disease caused by rhinoviruses, human parainfluenza viruses, human respiratory syncytial virus, influenza viruses, adenoviruses, enteroviruses, or metapneumovirus. (Human Disease Ontology, DOID_10459)
